# protein kinase binding

Organism: Bos taurus
Source: Gene Ontology annotations
Aspect: molecular function
Evidence codes: IBA biological aspect of ancestor; IDA direct assay; IEA electronic annotation; IPI physical interaction; ISS sequence or structural similarity

Binding to a protein kinase, any enzyme that catalyzes the transfer of a phosphate group, usually from ATP, to a protein substrate.

Genes annotated directly (10):
- CDKN2B (cyclin dependent kinase inhibitor 2B): enables, ISS
- DNAJC3 (DnaJ heat shock protein family (Hsp40) member C3): enables, IEA; ISS
- FBXO7 (F-box protein 7): enables, IEA; IBA
- GNAT1 (G protein subunit alpha transducin 1): enables, IDA PMID:11032890
- MAP2 (microtubule associated protein 2): enables, IPI with PRKAR2A, PRKAR2B (occurs in brain) PMID:2561973
- PRKRIP1 (PRKR interacting protein 1): enables, IBA; ISS
- RAC1 (Rac family small GTPase 1): enables, IEA; IBA
- SPDYA (speedy/RINGO cell cycle regulator family member A): enables, IEA; IBA
- STAT3 (signal transducer and activator of transcription 3): enables, ISS
- TFPT (TCF3 fusion partner): enables, ISS

Genes annotated directly: enables, IBA (36):
ACTL8 CAMK2N2 LOC516599 RHOA SACK1F RND1 PRKAG1 ERBIN ACTBL2 RHOC RND2 CACUL1 RHOBTB1 PTPN5 RHOU TRIM5 ATG101 RHOBTB2 RHOV CAV1 RHOH AXIN2 SACK1B RHOF PRKAG3
INKA1 CAMK2N1 PRKAB1 LRRC7 A0A3Q1M2F6 ITGB2 SCRIB RAC2 CDK5R2 ITGB1 ACTG1

Genes annotated directly: enables, IEA (195):
ARHGAP33, AXIN1, CCNE1, SYN1, STING1, CD226, HCLS1, PPP1R12B, TSKS, QARS1, EEF1A2, SPG11, SPDYC, DAB2IP, RNF138, PRAM1, FAF1, WNK1, PTPN1, TELO2, CDK12, WAS, SUFU, SPRED1, PPP1R12A,
PTPRJ, CCND3, FBXO5, KAT2B, KCNA5, ACTA2, TOM1L2, DAXX, MAML1, ANKRA2, CDK9, SKAP1, TNNI3, MAPK4, LAX1, OXSR1, CRY1, BICD1, TRIB3, TICAM1, SMCR8, ATP1B1, CD4, STRN3, IRAK4,
FZD5, MAPK6, CDKN2C, IRS2, TRIM6, DNAJA3, SIK1, NEK9, BCL2L11, PAK2, UTRN, CDKN2D, MAP3K7, GRB2, DVL2, PLK1, MVP, MACROH2A1, IQGAP1, PGAM1, AP2A2, TRAF2, CDC25A, FOXM1, KSR1,
TCL1A, NR4A3, GATA6, CHEK2, STK11IP, PLCG1, RBBP6, RELA, MAP3K12, KIF14, USP37, PIWIL1, CDC37, PPP1R12C, CEP68, WDR45, LATS1, BAG5, CCNY, RPTOR, CASP9, YWHAZ, SIKE1, A0A3Q1M7N8, SPRY2,
SYK, CALM2, NR3C1, CDKN1A, IRF5, LCK, PRKACA, MSN, CRY2, CDK5RAP3, SCN5A, DVL1, ADRA2A, MAP3K2, MAPK8IP2, TPCN2, CIRSR, KIZ, TRIP4, PTPN23, PPP1R15A, TEX14, PTPN2, SMAD3, JAK2,
PRKAR2B, CEP43, SOCS1, ACSL3, TNIP2, NOD2, PRKCD, TFRC, RYR2, SREBF1, CNTLN, ANK2, GSK3B, TOM1L1, SV2A, LLGL1, ARHGEF7, WARS1, MAPKAP1, ATF2, MEF2A, EEF2, HDAC7, CD28, KIF11,
UFL1, MAPRE2, ZFP36, ESR1, PRC1, CNPPD1, DOK7, HIF1A, ELAVL1, ILK, CCNYL1, CSPG4, PKD1, ERCC6L2, HSPB1, IRAK1, AKT1, CDKN2A, PIH1D1, LOC618542, BCL2L14, MAPK8IP1, RAB11FIP2, USF1, ACVRL1,
IL12RB2, PTPRC, CCNA2, PLCG2, PDGFRB, GPRC5B, IRAK3, FOXO3, BCAR1, SRCIN1, EXOC2, PRDX3, NEK6, ADD2, ZBTB4, SLC12A2, CCNT1, MAP3K1, SPRED2, SMAD1

Genes annotated directly: enables, IBA; IEA (17):
- SFN (stratifin)
- E1BIH3
- RHOD (ras homolog family member D)
- SACK1E (scaffolding CK1 anchoring protein E)
- RB1CC1 (RB1 inducible coiled-coil 1)
- IBTK (inhibitor of Bruton tyrosine kinase)
- PRKAG2 (protein kinase AMP-activated non-catalytic subunit gamma 2)
- CAV2 (caveolin 2)
- ACTB (actin beta)
- SACK1D (scaffolding CK1 anchoring protein D)
- CDC42 (cell division cycle 42)
- TRAP1 (TNF receptor associated protein 1)
- SACK1H (scaffolding CK1 anchoring protein H)
- SACK1C (scaffolding CK1 anchoring protein C)
- CDK5R1 (cyclin dependent kinase 5 regulatory subunit 1)
- SACK1A (scaffolding CK1 anchoring protein A)
- INKA2 (inka box actin regulator 2)

Further genes annotated to more specific terms (114):
ABL1, ACE, ADCY4, ALKAL1, ALKAL2, ANGPT1, ANGPT2, ANGPT4, ANKRD2, ARHGEF16, ARRB2, ARTN, ATF7, BANK1, BMPR2, CADM4, CAVIN2, CAVIN3, CCDC88A, CD247, CDH5, CEACAM1, COPB2, CRK, CSK,
DACT1, DACT3, DAZAP2, DGKQ, DOCK4, DOK2, DSCAM, DSP, DUSP10, DUSP16, DUSP2, EPHA4, ERBB2, FIZ1, FNTA, FRS2, GAB2, GDNF, GFRAL, GJA1, GP6, GPX1, HDAC5, HDAC9, IRS1,
KCNQ1, KSR2, LRP4, MAD2L2, MAP3K11, MAP4K2, MAPK7, MAPKAPK2, MAPKAPK3, MAPKAPK5, MAPRE3, MARCKS, MST1, NBR1, NEDD9, NELL2, NRTN, PCNA, PHYHIP, PICK1, PIK3R1, PIK3R2, PITPNM3, PKIA, PLEK,
PPEF2, PPM1D, PRKAR1A, PRKAR1B, PRKAR2A, PRKCB, PRKD2, PRKG2, PRR7, PSPN, PTPN11, PTPN14, RACK1, RIPK1, RIPK3, RNF13, ROR2, SASH1, SH2B2, SH2B3, SHC1, SHC2, SHC3, SHC4, SIRT1,
SMO, SOCS5, SOX9, SPAG9, TAOK2, TIRAP, TNIP1, TOP2A, TPR, TRADD, TRAF6, TRIB2, TWF2, YWHAG

Identifier: GO:0019901
Parent terms: is a kinase binding
Child terms with annotated genes: protein kinase C binding (24); JUN kinase binding (6); mitogen-activated protein kinase kinase binding (6); mitogen-activated protein kinase kinase kinase binding (6); protein kinase A catalytic subunit binding (11); protein kinase B binding (4); mitogen-activated protein kinase binding (18); protein serine/threonine kinase binding (9); protein tyrosine kinase binding (61)
